Organism: Escherichia coli K-12
Source: Gene Ontology annotations
Aspect: cellular component
Evidence codes: IBA biological aspect of ancestor; IPI physical interaction

Genes annotated directly (2):
- dnaB (replicative DNA helicase): part of, IPI PMID:30797687; IBA
- dnaC (DNA replication protein DnaC): part of, IPI PMID:30797687

GO term: DnaB-DnaC complex
A protein complex containing homohexameric DNA helicase DnaB, and the DNA helicase loader DnaC. The helicase loader DnaC delivers DnaB to the chromosomal origin (oriC).
Identifier: GO:1990100
Parent terms: is a protein-containing complex; part of primosome complex
